Curated Gene Ontology annotations of one organism
Evidence codes: IDA direct assay; IMP mutant phenotype; ISS sequence or structural similarity

extracellular region (cellular component, GO:0005576)
- CUT2 (Cutinase 2): located in, ISS
- CUT1 (Cutinase 1): located in, ISS
- CUT3 (Cutinase 3): located in, ISS

peroxisomal matrix (cellular component, GO:0005782)
- P24552 (D-amino-acid oxidase): located in, ISS

peroxisome (cellular component, GO:0005777)
- P24552: located in, ISS

nitrogen utilization (biological process, GO:0019740)
- P24552: involved in, ISS

NADP binding (molecular function, GO:0050661)
- Q01447 (Delta(14)-sterol reductase): enables, ISS

cutinase activity (molecular function, GO:0050525)
- CUT2: enables, ISS
- CUT1: enables, IDA PMID:18658138; enables, IDA PMID:8286366; enables, IDA PMID:19810726
- CUT3: enables, ISS

Organism: Fusarium vanettenii
